Transcription factor: SOX9 (SRY-box transcription factor 9)
Species: Homo sapiens
Database: ChEA3 tissue library, endocrine glands
Content: genes co-expressed with the factor in samples of this tissue

Co-expressed genes (300):
VEGFC, CLIC3, CLDN3, CD81, BMP7, MMP15, RPL39P40, C16orf89, ST6GALNAC2, ID4, RIOX2, APMAP, OR7E102P, ISLR, HIRA, PATZ1, MARCKSL1, KIF12, UBTF, IL22RA1, ZBED2, BCAM, SYTL3, CRABP1, CTD-3116E22.6,
SOD3, SKI, SDC2, EPHB6, VSIG2, EPB41L4B, PAK1, SLC25A42, LRRC75B, EMD, PLAAT2, PGF, PRAG1, TPD52, LPCAT2, CPE, CAPSL, ID1, FMOD, CRIP2, CNDP2, COL23A1, SMOC2, CDH16, GALNT18,
ECRG4, ABHD12, PRR15L, CDR2, GPX3, FOXP4, CD24, SF1, LTBP4, PDIA3, WFDC2, TSHZ3, OR6R1P, CIMAP1C, TNFRSF11B, FOXE1, TG, FAM181A, GFRA2, RAB11B, HDAC1, JUP, NT5C2, FAM167A, RGS14,
AIF1L, GGTLC1, CELSR2, ADGRG1, RPS3A, EIF3L, KCTD10, CLDN8, ESAM, DRC11, IER2, PEF1, SNTA1, ZNF750, RTN3, CCNI, KIT, PLS3, CTBP2, HES1, SCNN1G, AC009237.17, AC009238.7, PPDPF, TRAF4,
RORC, SYNDIG1, ZSCAN18, TRIB1, ZFP36L2, HHEX, KLHDC7A, SORD, BANF2, EPHB1, ANGPTL1, CPQ, RP11-1348G14.6, BHLHE41, ITM2A, PLEKHO2, PPARD, MFSD6L, GLT8D2, TOMM20, TXNL1, CLCNKB, PRDM16, CDC42EP2, EEF1G,
FOLR1, TPMT, CNN2, GRID1, OLFML2A, ZBTB2, NKX2-1, BNIP3P18, SEMA4A, PCARE, MAL, NKX6-1, KLHL14, RP11-529A4.4, CRIP1, TSHR, ALKAL1, PPP1R14C, GGT1, ABCA2, LHFPL1, COPZ1, HTR1E, CRY2, SLC1A1,
TPPP3, ARHGAP6, EGR2, LHPP, TMEM9B, RUSF1, KRT18, CFAP126, ASAH1, USP20, INHBC, TMED3, JUND, LY75, FOXA2, FAM174B, OTOS, USP11, LGI3, PAX8, METRN, RING1, GANAB, MBD6, ALDH1A1,
UBTFL5, DIO1, KLF5, KRT86, PRPF6, MATN2, PPIC, RTN4RL2, OR2T8, CSGALNACT1, HNRNPUL2, TPT1, RRBP1, TMEM171, MMP28, MUC15, CERS4, GPRC5A, TAPBPL, ANXA9, TOB2, DYNC2I2, RCBTB2, SCNN1B, REEP5,
PKMP3, TSPAN4, SLC20A2, GJD3, KCTD15, FAM120AOS, RALY, SALL1, FUCA1, PRUNE1, SETD3, CDRT15P14, CNKSR1, IFT140, EDARADD, NALF2, SH3RF2, ARL4D, WDR88, KIF22, HHAT, FAAH, EGR1, RFTN1, TMT1A,
RP11-57G22.1, ABHD14B, TCTA, CYB5D1, TMEM50B, EFEMP2, SLC38A10, CAPN1, S100A13, CPSF7, ENDOU, TMEM125, FZD1, KRT18P13, EPS8L2, GNA14, TFF3, CACNA1I, PRKX, TMEM243, SLC6A13, TMEM123, LTBP3, NTRK2, RPL22,
FSCN2, ANKS6, SIX5, TXNDC11, ZMIZ1, HMGB3P22, MKNK2, WSCD2, RPL9P8, F11R, DUOXA1, ADAM15, RNF224, TRIM64B, TPO, KRTDAP, TMC4, CPXM1, NHERF2, B3GNT9, POLDIP3, TNS4, FOXJ1, ATP5MC1P3, PRDM11,
ORMDL3, C6orf118, ISM1, C11orf52, RPS4X, SLC43A3, RXRB, AKT2, WDR86, ARHGEF19, SYNCRIP, MBIP, SELENBP1, FAM218A, GNL1, ATOH8, HAS3, ECI1, TNFSF13, KMT5A, KDM1B, HNRNPA0, MEN1, LGR6, CHST1
